Organism: Homo sapiens
Source: DSigDB
Evidence: PubChem bioassay activity

Targets (4):
- DRD1 (dopamine receptor D1)
- DRD2 (dopamine receptor D2)
- CFTR (CF transmembrane conductance regulator)
- GLP1R (glucagon like peptide 1 receptor): Potency 0.0461 uM

Compound: rolipram
